Pathway: BIOCARTA_EFP_PATHWAY
Species: Homo sapiens
Database: MSigDB C2, Enrichment Map gene sets

Genes (14):
- CCNB2 (cyclin B2)
- CDK8 (cyclin dependent kinase 8)
- CDK7 (cyclin dependent kinase 7)
- CDK5 (cyclin dependent kinase 5)
- TRIM25 (tripartite motif containing 25)
- CDK1 (cyclin dependent kinase 1)
- CDK3 (cyclin dependent kinase 3)
- SMURF2 (SMAD specific E3 ubiquitin protein ligase 2)
- CDK2 (cyclin dependent kinase 2)
- CDK6 (cyclin dependent kinase 6)
- CCNB1 (cyclin B1)
- SMURF1 (SMAD specific E3 ubiquitin protein ligase 1)
- SFN (stratifin)
- CDK4 (cyclin dependent kinase 4)
